# guanylate kinase activity (GO:0004385)

Organism: Homo sapiens
Source: miEAA, GO Annotations indirect mature

microRNAs (102):
- hsa-miR-1227-3p
- hsa-miR-124-3p
- hsa-miR-1265
- hsa-miR-1285-3p
- hsa-miR-129-5p
- hsa-miR-1293
- hsa-miR-140-3p
- hsa-miR-146b-5p
- hsa-miR-148b-3p
- hsa-miR-153-5p
- hsa-miR-155-5p
- hsa-miR-15a-5p
- hsa-miR-15b-5p
- hsa-miR-16-5p
- hsa-miR-1827
- hsa-miR-1910-3p
- hsa-miR-192-5p
- hsa-miR-193b-3p
- hsa-miR-195-5p
- hsa-miR-203a-3p
- hsa-miR-21-5p
- hsa-miR-215-5p
- hsa-miR-218-5p
- hsa-miR-2467-3p
- hsa-miR-3187-5p
- hsa-miR-3190-5p
- hsa-miR-32-5p
- hsa-miR-330-5p
- hsa-miR-335-5p
- hsa-miR-34a-5p
- hsa-miR-3612
- hsa-miR-363-5p
- hsa-miR-3652
- hsa-miR-3675-3p
- hsa-miR-377-5p
- hsa-miR-3908
- hsa-miR-3926
- hsa-miR-424-5p
- hsa-miR-4252
- hsa-miR-4257
- hsa-miR-4274
- hsa-miR-4282
- hsa-miR-4430
- hsa-miR-4483
- hsa-miR-4505
- hsa-miR-4519
- hsa-miR-4524a-5p
- hsa-miR-4524b-5p
- hsa-miR-455-3p
- hsa-miR-4684-5p
- hsa-miR-4690-3p
- hsa-miR-4695-5p
- hsa-miR-4724-5p
- hsa-miR-4786-5p
- hsa-miR-4787-5p
- hsa-miR-4793-3p
- hsa-miR-485-5p
- hsa-miR-497-5p
- hsa-miR-503-5p
- hsa-miR-508-5p
- hsa-miR-5189-5p
- hsa-miR-539-5p
- hsa-miR-548s
- hsa-miR-5586-3p
- hsa-miR-5589-5p
- hsa-miR-5685
- hsa-miR-5787
- hsa-miR-6086
- hsa-miR-612
- hsa-miR-633
- hsa-miR-646
- hsa-miR-647
- hsa-miR-6499-3p
- hsa-miR-650
- hsa-miR-6511a-5p
- hsa-miR-6512-3p
- hsa-miR-6516-5p
- hsa-miR-661
- hsa-miR-665
- hsa-miR-6720-5p
- hsa-miR-6742-3p
- hsa-miR-6745
- hsa-miR-6756-5p
- hsa-miR-6766-5p
- hsa-miR-6771-3p
- hsa-miR-6776-5p
- hsa-miR-6802-3p
- hsa-miR-6807-5p
- hsa-miR-6838-5p
- hsa-miR-6840-3p
- hsa-miR-6842-3p
- hsa-miR-6849-3p
- hsa-miR-6860
- hsa-miR-6879-3p
- hsa-miR-6884-5p
- hsa-miR-759
- hsa-miR-766-3p
- hsa-miR-769-5p
- hsa-miR-7703
- hsa-miR-9-3p
- hsa-miR-92a-3p
- hsa-miR-92b-3p
